Disease: hypochromic microcytic anemia
Species: Mus musculus
Database: Rat Genome Database disease ontology annotations
Description: A microcytic anemia characterized by paler than normal blood cells.
Identifier: DOID:0050642
Parent terms: is a microcytic anemia; is a hypochromic anemia
Child terms with annotated genes: sideroblastic anemia 1 (1); iron deficiency anemia (40); Hypochromic Microcytic Anemia with Iron Overload (2)
Evidence codes: IEP expression pattern; ISO sequence orthology

Genes annotated directly (6):
- Slc29a3 (solute carrier family 29 (nucleoside transporters), member 3): ISO from ClinVar PMID:18940313
- Tnf (tumor necrosis factor): ISO PMID:18205195
- Tfrc (transferrin receptor): IEP PMID:18552213
- Irx5 (Iroquois homeobox 5): ISO from CTD PMID:22581230
- Trf (transferrin): ISO from CTD PMID:11110675
- Cul4b (cullin 4B): ISO from ClinVar PMID:25741868

Further genes annotated to more specific terms (39):
- Fn1 (fibronectin 1)
- Tmprss6 (transmembrane serine protease 6)
- Alas2 (aminolevulinic acid synthase 2, erythroid)
- Gnb2 (guanine nucleotide binding protein (G protein), beta 2)
- Pla2g6 (phospholipase A2, group VI)
- Slc11a2 (solute carrier family 11 (proton-coupled divalent metal ion transporters), member 2)
- Hcfc1 (host cell factor C1)
- Cst3 (cystatin C)
- Cdk13 (cyclin dependent kinase 13)
- Kras (Kras proto-oncogene, GTPase)
- F7 (coagulation factor VII)
- Il6 (interleukin 6)
- Sod1 (superoxide dismutase 1, soluble)
- Ireb2 (iron responsive element binding protein 2)
- Col17a1 (collagen, type XVII, alpha 1)
- Steap3 (STEAP family member 3)
- Slc4a1 (solute carrier family 4 (anion exchanger), member 1)
- Mpo (myeloperoxidase)
- Gpx1 (glutathione peroxidase 1)
- Crp (C-reactive protein, pentraxin-related)
- Unc93b1 (unc-93 homolog B1, TLR signaling regulator)
- Mb (myoglobin)
- Lrp2 (low density lipoprotein receptor-related protein 2)
- Hfe (homeostatic iron regulator)
- Kat5 (K(lysine) acetyltransferase 5)
- Sox5 (SRY (sex determining region Y)-box 5)
- Pten (phosphatase and tensin homolog)
- App (amyloid beta precursor protein)
- Itga2 (integrin alpha 2)
- Hamp (hepcidin antimicrobial peptide)
- Atp7a (ATPase, copper transporting, alpha polypeptide)
- Echs1 (enoyl Coenzyme A hydratase, short chain, 1, mitochondrial)
- C1qa (complement component 1, q subcomponent, alpha polypeptide)
- Pon1 (paraoxonase 1)
- Gm25541 (predicted gene, 25541)
- Cryba1 (crystallin, beta A1)
- Hp (haptoglobin)
- Gldc (glycine decarboxylase)
- Gsr (glutathione reductase)
